Organism: Danio rerio
Source: FishEnrichr library GO Biological Process GeneRIF Predicted zscore
Set type: genes predicted for the term from their co-expression with genes already linked to it

Genes (69):
ajuba akt2 amotl2a aspm boc cad carm1 cdon cemip2 col18a1a col4a5 col4a6 ctnna1 dag1 dld dtnba epha4a ephb4a ephb4b ewsr1a fbn3 fezf2 fgfr1a fn1a frem1b
gbx2 gli2a gli2b gpc4 greb1 gsk3ba igf2bp1 inppl1a jam3b lama1 lamb1a macf1a mdka meis1b meis3 mmp15b myh10 myo18ab notch3 nr2f1a otx2b pard6gb pax6a pax6b plod1a
plxnb2a.1 prpf8 qkia rab11a rarab rock2a scrib six3b smarca4a smo sptan1 tfap2a top2a vangl2 vclb vsx2 wls yap1 zeb1b

Set: regulation of exit from mitosis (GO:0007096)
